# Congenital scalp aplasia cutis-enamel hypoplasia-developmental delay-intellectual disability syndrome

Organism: Homo sapiens
Source: Orphanet rare diseases and associated genes

A rare multiple congenital anomalies/dysmorphic syndrome characterized by congenital aplasia cutis of variable size along the midline of the scalp, tooth enamel hypoplasia and discoloration, and delayed psychomotor development or intellectual disability. Additional clinical features may include intrauterine or postnatal growth retardation, autism spectrum disorder, congenital cataracts, skull defects and seizures.

Associated genes (1):
- FOSL2 (FOS like 2, AP-1 transcription factor subunit): disease-causing germline mutation(s), PMID:36197437

Identifier: ORPHA:697356
Parent terms: is a Rare developmental defect with skin/mucosae involvement; is a Malformation syndrome with odontal and/or periodontal component; is a Multiple congenital anomalies/dysmorphic syndrome-intellectual disability; is a Genetic multiple congenital anomalies/dysmorphic syndrome-intellectual disability; is a Other epidermal disorder
